Thermus thermophilus HB27: curated Gene Ontology annotations
Source: UniProt-GOA
Evidence codes: EXP inferred from experiment; IDA direct assay; IMP mutant phenotype; IPI physical interaction; ISS sequence or structural similarity

15-cis-phytoene synthase activity (molecular function, GO:0046905)
- crtB (Phytoene synthase): enables, ISS

ATP binding (molecular function, GO:0005524)
- TT_C0602 (Phenylacetate-coenzyme A ligase): enables, IDA PMID:18414813
- serS (Serine--tRNA ligase): enables, IMP PMID:8128220

ATP hydrolysis activity (molecular function, GO:0016887)
- soj (Chromosome-partitioning ATPase Soj): enables, EXP PMID:15635448

CC tRNA cytidylyltransferase activity (molecular function, GO:0052927)
- TT_C0556 (CC-adding tRNA nucleotidyltransferase): enables, EXP PMID:18523015

DNA binding (molecular function, GO:0003677)
- TT_P0055 (Transcriptional regulator LdrP): enables, IDA PMID:21421762; enables, IDA PMID:25294106

DNA endonuclease activity (molecular function, GO:0004520)
- ago (Protein argonaute): enables, IDA PMID:24531762

DNA-binding transcription factor activity (molecular function, GO:0003700)
- TT_P0055: enables, IDA PMID:21421762; enables, IDA PMID:25294106

FAD binding (molecular function, GO:0071949)
- TT_C1214 (Proline dehydrogenase): enables, IDA PMID:17344208; enables, IDA PMID:18426222

L-phosphoserine phosphatase activity (molecular function, GO:0036424)
- TT_C1695 (Phosphoserine phosphatase): enables, IDA PMID:30430741

N-acetyl-gamma-aminoadipyl-phosphate reductase (NADP+) activity (molecular function, GO:0043870)
- lysY ([LysW]-L-2-aminoadipate 6-phosphate reductase): enables, EXP PMID:26966182

N2-acetyl-L-aminoadipate kinase activity (molecular function, GO:0043744)
- lysZ ([LysW]-aminoadipate kinase): enables, EXP PMID:25392000

acetylglutamate kinase activity (molecular function, GO:0003991)
- argB (Acetylglutamate kinase): enables, EXP PMID:25392000

branched-chain 2-oxo acid dehydrogenase activity (molecular function, GO:0003863)
- TT_C1757 (2-oxoisovalerate dehydrogenase subunit alpha): enables, ISS
- TT_C1756 (2-oxoisovalerate dehydrogenase subunit beta): enables, ISS

citrate synthase activity (molecular function, GO:0036440)
- lys20 (Homocitrate synthase): enables, EXP PMID:12095615

deoxyribonuclease IV (phage-T4-induced) activity (molecular function, GO:0008833)
- nfo (Endonuclease 4): enables, EXP PMID:20410075; enables, EXP PMID:16782061

fructose 1,6-bisphosphate 1-phosphatase activity (molecular function, GO:0042132)
- fbp (Fructose-1,6-bisphosphate aldolase/phosphatase): enables, EXP PMID:20348906

fructose-bisphosphate aldolase activity (molecular function, GO:0004332)
- fbp: enables, EXP PMID:20348906

glucosylglycerate hydrolase activity (molecular function, GO:0102547)
- mgh (Mannosylglycerate hydrolase): enables, EXP PMID:23273275

glycine-tRNA ligase activity (molecular function, GO:0004820)
- glyQS (Glycine--tRNA ligase): enables, ISS

homocitrate synthase activity (molecular function, GO:0004410)
- lys20: enables, EXP PMID:19996101

homoisocitrate dehydrogenase activity (molecular function, GO:0047046)
- hicd (Isocitrate/homoisocitrate dehydrogenase): enables, IDA PMID:12427751; enables, EXP PMID:27601325

homoserine O-acetyltransferase activity (molecular function, GO:0004414)
- metXA (Homoserine O-acetyltransferase): enables, EXP PMID:28581482

identical protein binding (molecular function, GO:0042802)
- TT_C1108 (Cation/H+ exchanger transmembrane domain-containing protein): enables, IPI with UniProtKB:Q72IM4 PMID:23995679; enables, IPI with UniProtKB:Q72IM4 PMID:26828964
- rnj (Ribonuclease J): enables, IPI with UniProtKB:Q72JJ7 PMID:18204464; enables, IPI with UniProtKB:Q72JJ7 PMID:21893286
- TT_P0056 (Probable transcriptional regulator): enables, IPI with UniProtKB:Q746J7 PMID:26416754
- serS: enables, IDA PMID:8230201; enables, IMP PMID:8128220

isocitrate dehydrogenase (NAD+) activity (molecular function, GO:0004449)
- hicd: enables, EXP PMID:12427751; enables, EXP PMID:27601325

manganese ion binding (molecular function, GO:0030145)
- ago: enables, IDA PMID:24374628

mannosylglycerate hydrolase activity (molecular function, GO:0102546)
- mgh: enables, EXP PMID:23273275

molybdopterin-synthase adenylyltransferase activity (molecular function, GO:0061605)
- ttuC (Sulfur carrier protein adenylyltransferase): enables, EXP PMID:19037260

phenylacetate-CoA ligase activity (molecular function, GO:0047475)
- TT_C0602: enables, IDA PMID:18414813

proline dehydrogenase activity (molecular function, GO:0004657)
- TT_C1214: enables, IDA PMID:17344208; enables, IDA PMID:18426222

protein binding (molecular function, GO:0005515)
- TT_C1780 (proton-translocating NAD(P)(+) transhydrogenase): enables, IPI with UniProtKB:Q72GS0 PMID:25574024
- TT_C1779 (proton-translocating NAD(P)(+) transhydrogenase): enables, IPI with UniProtKB:Q72GS0 PMID:25574024
- TT_C1778 (NAD(P) transhydrogenase subunit beta): enables, IPI with UniProtKB:Q72GR8 PMID:25574024; enables, IPI with UniProtKB:Q72GR9 PMID:25574024
- TT_C0977 (Multidrug resistance ABC transporter ATP-binding and permease protein): enables, IPI with UniProtKB:Q72J05 PMID:25363761; enables, IPI with UniProtKB:Q72J05 PMID:31316210
- TT_C0976 (Multidrug resistance ABC transporter ATP-binding and permease protein): enables, IPI with UniProtKB:Q72J04 PMID:25363761; enables, IPI with UniProtKB:Q72J04 PMID:31316210

protein dimerization activity (molecular function, GO:0046983)
- glyQS: enables, ISS

protein homodimerization activity (molecular function, GO:0042803)
- TT_C1214: enables, IDA PMID:17344208
- serS: enables, IDA PMID:8654381

serine binding (molecular function, GO:0070905)
- serS: enables, IDA PMID:8654381

tRNA (adenine(58)-N1)-methyltransferase activity (molecular function, GO:0160107)
- trmI (tRNA (adenine(58)-N(1))-methyltransferase TrmI): enables, IDA PMID:12682365

tRNA (guanine(18)-2'-O-ribose)-methyltransferase activity (molecular function, GO:0141100)
- trmH (tRNA (guanosine(18)-2'-O)-methyltransferase): enables, EXP PMID:7085632

tRNA (guanine(6)-N2)-methyltransferase activity (molecular function, GO:0160117)
- trmN (tRNA (guanine(6)-N2)-methyltransferase): enables, EXP PMID:22362751; enables, EXP PMID:22337946

tRNA binding (molecular function, GO:0000049)
- serS: enables, IDA PMID:8654381; enables, IMP PMID:8128220

L-lysine biosynthetic process (biological process, GO:0009085)
- hicd: involved in, IMP PMID:12427751

L-proline catabolic process (biological process, GO:0006562)
- TT_C1214: involved in, IDA PMID:18426222; involved in, IDA PMID:17344208

L-serine biosynthetic process (biological process, GO:0006564)
- TT_C1695: involved in, IMP PMID:30430741

bacillithiol biosynthetic process (biological process, GO:0071793)
- sodA (Superoxide dismutase [Mn]): involved in, EXP PMID:30940703

carotenoid biosynthetic process (biological process, GO:0016117)
- crtB: involved in, ISS

cellular response to light stimulus (biological process, GO:0071482)
- TT_P0055: involved in, IDA PMID:25294106

clearance of foreign intracellular DNA (biological process, GO:0044355)
- ago: involved in, IMP PMID:24531762

dephosphorylation (biological process, GO:0016311)
- TT_C1695: involved in, IDA PMID:30430741

phenylacetate catabolic process (biological process, GO:0010124)
- TT_C0602: involved in, IDA PMID:18414813

positive regulation of carotenoid biosynthetic process (biological process, GO:1904143)
- TT_P0055: involved in, IMP PMID:21421762

tRNA guanine ribose methylation (biological process, GO:0002938)
- trmH: involved in, IDA PMID:7085632

tRNA processing (biological process, GO:0008033)
- trmI: involved in, IDA PMID:12682365

cell outer membrane (cellular component, GO:0009279)
- pilA4 (Type IV wide pilus major component PilA4): located in, EXP PMID:16857013
- pilA3 (Pilin-like protein PilA3): located in, ISS
- pilA1 (Pilin-like protein PilA1): located in, ISS
- pilA2 (Pilin-like protein PilA2): located in, ISS
- pilA5 (Type IV narrow pilus major component PilA5): located in, ISS

cytoplasm (cellular component, GO:0005737)
- trmN: located in, EXP PMID:22102250

periplasmic space (cellular component, GO:0042597)
- pilA4: located in, EXP PMID:16857013
- pilA3: located in, ISS
- pilA1: located in, ISS
- pilA2: located in, ISS
- pilA5: located in, ISS

plasma membrane (cellular component, GO:0005886)
- pilA4: located in, EXP PMID:16857013
- pilA3: located in, ISS
- pilA1: located in, ISS
- pilA2: located in, ISS
- pilA5: located in, ISS
